Organism: Homo sapiens
Source: miEAA, miRWalk Diseases mature

microRNAs (17):
- hsa-miR-105-5p
- hsa-miR-128-3p
- hsa-miR-141-3p
- hsa-miR-146a-5p
- hsa-miR-155-5p
- hsa-miR-185-5p
- hsa-miR-192-5p
- hsa-miR-200a-3p
- hsa-miR-217-5p
- hsa-miR-221-3p
- hsa-miR-222-3p
- hsa-miR-27b-3p
- hsa-miR-30c-1-3p
- hsa-miR-532-5p
- hsa-miR-603
- hsa-miR-769-5p
- hsa-miR-9-5p

microRNA set: Necrosis
